HYDROQUINONE
Homo sapiens, Enrichr library DGIdb Drug Targets 2024

Set type: protein targets of a drug or compound
Resource: https://dgidb.org/

Genes (15):
- NQO1 (NAD(P)H quinone dehydrogenase 1)
- GSTP1 (glutathione S-transferase pi 1)
- HIF1A (hypoxia inducible factor 1 subunit alpha)
- HPGD (15-hydroxyprostaglandin dehydrogenase)
- RORC (RAR related orphan receptor C)
- HSD17B10 (hydroxysteroid 17-beta dehydrogenase 10)
- EHMT2 (euchromatic histone lysine methyltransferase 2)
- THPO (thrombopoietin)
- TOP2A (DNA topoisomerase II alpha)
- NFE2L2 (NFE2 like bZIP transcription factor 2)
- BCL2 (BCL2 apoptosis regulator)
- CYP19A1 (cytochrome P450 family 19 subfamily A member 1)
- CXCL8 (C-X-C motif chemokine ligand 8)
- CD40 (CD40 molecule)
- IL1B (interleukin 1 beta)
